MP_ABNORMAL_PHRENIC_NERVE_INNERVATION_PATTERN
Mus musculus, MSigDB 2026.2.Mm, Mammalian Phenotype Ontology

any changes in the placement, morphology or number of phrenic nerve fibers providing motor supply to the diaphragm as well as sensory fibers to the central tendon, or in the thorax, phrenic nerve sensory fibers to the mediastinal pleura and pericardium

Exact source: MP:0012054

Members (11):
Chrng, Clip3, Clp1, Cpeb4, Ecel1, Erbb2, Lmnb1, Musk, Srrm4, Stac3, Unc5c
